Organism: Dictyostelium discoideum
Source: Gene Ontology annotations
Aspect: biological process
Evidence codes: IBA biological aspect of ancestor

Genes annotated directly (2):
- DDB_G0271832 (hypothetical protein): involved in, IBA
- DDB_G0293614 (hypothetical protein): involved in, IBA

GO term: nuclear mRNA surveillance of mRNA 3'-end processing
The set of processes involved in identifying and degrading mRNAs with incorrectly formed 3'-ends within the nucleus.
Identifier: GO:0071031
Synonyms: nuclear mRNA catabolic process of mRNA with aberrant 3'-ends; nuclear mRNA quality control of mRNAs with aberrant 3'-ends
Parent terms: is a nuclear mRNA surveillance
